Gene signatures from one study
Organism: Homo sapiens
Source: MSigDB 2026.2.Hs, chemical and genetic perturbations
Publication: Visala Rao D et al., PMID 12618007

Ageing results in a progressive, intrinsic and generalised imbalance of the control of regulatory systems. A key manifestation of this complex biological process includes the attenuation of the universal stress response. Here we provide the first global assessment of the ageing process as it affects the heat shock response, utilising human peripheral lymphocytes and cDNA microarray analysis. The genomic approach employed in our preliminary study was supplemented with a proteomic approach. In addition, the current study correlates the in vivo total antioxidant status with the age-related differential gene expression as well as the translational kinetics of heat shock proteins (hsps). Most of the genes encoding stress response proteins on the 4224 element microarray used in this study were significantly elevated after heat shock treatment of lymphocytes obtained from both young and old individuals albeit to a greater extent in the young. Cell signaling and signal transduction genes as well as some oxidoreductases showed varied response. Results from translational kinetics of induction of major hsps, from 0 to 24 h recovery period were broadly consistent with the differential expression of HSC 70 and HSP 40 genes. Total antioxidant levels in plasma from old individuals were found to be significantly lower by comparison with young, in agreement with the widely acknowledged role of oxidant homeostasis in the ageing process.

VISALA_AGING_LYMPHOCYTE_DN
Genes down-regulated in peripheral lymphocytes from old individuals compared to those from young donors. Source: Table 3.
19 genes: CDC16, CDK18, COL9A3, FDFT1, GLIPR1, GNA15, KDM6A, LGALS3, NDUFS4, NRG2, PCMT1, PLAAT3, PLIN2, RUNX3, SDC4, SOAT1, STAT4, TXK, UFD1

VISALA_AGING_LYMPHOCYTE_UP
Genes up-regulated in peripheral lymphocytes from old individuals compared to those from young donors. Source: Table 3.
8 genes: CYP1B1, GNLY, KAT6A, CSF1R, FILIP1L, TMSB4X, TAF15, CUX1

VISALA_RESPONSE_TO_HEAT_SHOCK_AND_AGING_DN
Genes down-regulated after heat shock in peripheral lympocytes from old donors, compared to those from the young ones. Source: Table 1: increase in young.
14 genes: PDIA3P1, DNAJB1, ANXA1, DYNLL1, STIP1, SKIL, HSPE1, TRA2A, FCGR2A, PTGES3, SOD1, CCT4, HSPA8, CUX1

VISALA_RESPONSE_TO_HEAT_SHOCK_AND_AGING_UP
Genes up-regulated after heat shock in peripheral lympocytes from old donors, compared to those from the young ones. Source: Table 1: increase in old.
15 genes: PITX2, TUBA1A, SLC12A4, NEAT1, TRPC1, CLEC2B, ADAR, DHPS, P4HA1, NDUFS4, FDFT1, PRKAR1A, GRSF1, ST13, CDK18
